spastic ataxia 5
Mus musculus, Alliance of Genome Resources disease annotations

A spastic ataxia that is characterized by early onset of cerebellar ataxia, spasticity, oculomotor apraxia, dystonia and myoclonic epilepsy, has material basis in homozygous mutation in the AFG3L2 gene on chromosome 18p11.

Identifier: DOID:0050944
Synonyms: early-onset spastic ataxia-myoclonic epilepsy-neuropathy syndrome; spastic ataxia 5, autosomal recessive; SPAX5
Parent terms: is a autosomal recessive disease; is a spastic ataxia
Evidence codes: IEA electronic annotation

Associated genes (1):
- Afg3l2 (AFG3-like AAA ATPase 2): implicated via orthology, IEA based on AFG3L2 (Hsa)
